Organism: Drosophila melanogaster
Source: Gene Ontology annotations
Aspect: biological process
Evidence codes: IBA biological aspect of ancestor; IEA electronic annotation; ISS sequence or structural similarity; NAS non-traceable author statement

Genes annotated directly (4):
- CG9396 (uncharacterized protein): involved in, NAS PMID:37366179; IEA; ISS; IBA
- CG32832 (uncharacterized protein): involved in, IEA; IBA
- Mpc1 (Mitochondrial pyruvate carrier): involved in, NAS PMID:37366179; IEA; IBA; ISS PMID:22628558
- CG9399 (uncharacterized protein): involved in, IEA; ISS; IBA

Complexes and other annotated entities (1):
- Mitochondrial pyruvate carrier complex: involved in, NAS PMID:37366179

GO term: pyruvate import into mitochondria
The process in which pyruvate is transported from the cytosol into the mitochondrial matrix.
Identifier: GO:0006850
Parent terms: is a import into the mitochondrion; is a pyruvate transmembrane transport
